# Plagiocephaly

Organism: Homo sapiens
Source: DisGeNET, all sources
Class: Congenital Abnormality

Score 0.3 or more (4):
- FGFR3 (fibroblast growth factor receptor 3)
- TCF12 (transcription factor 12)
- TWIST1 (twist family bHLH transcription factor 1)
- ZIC1 (Zic family zinc finger 1)

Score 0.1 to 0.3 (70):
FGFR2 ADAR BRCA2 CHN1 COL11A1 COL11A2 DYNC1H1 DPYS SLC26A2 EFNB1 ERF FKTN H3-3A HRAS KRAS NFIX NONO NRAS PIK3CA PPP2CA PPP2R1A PPP3CA RAC1 RYR1 SET
TBCD TCF20 PCGF2 KAT6A KDM5C HERC2 PIGQ NRXN1 PIGL MAFB MED12 TUBB3 RNASEH2A TREX1 CHSY1 MED13L ADNP SAMHD1 CNTNAP2 ZBTB20 PGAP2 MBTPS2 PIGV ERMARD CCDC47
ARID1B KIDINS220 WDR35 PRUNE1 IFIH1 THOC6 RNASEH2B UBA5 FBXO11 RNASEH2C BLTP1 COL25A1 PIGO PIGY PGAP3 ARID2 PIGW UNC80 MYMK NPHP3-ACAD11

UMLS: C0265529
